GO Biological Process 2017b
Homo sapiens, Enrichr library Enrichr Libraries Most Popular Genes

Set type: genes that appear most often in gene set libraries or data types
Resource: http://amp.pharm.mssm.edu/Enrichr

Genes (100):
- ABL1 (ABL proto-oncogene 1, non-receptor tyrosine kinase)
- ACVR1 (activin A receptor type 1)
- ACVRL1 (activin A receptor like type 1)
- ADIPOQ (adiponectin, C1Q and collagen domain containing)
- AHR (aryl hydrocarbon receptor)
- AKR1B1 (aldo-keto reductase family 1 member B)
- AKT1 (AKT serine/threonine kinase 1)
- BMP2 (bone morphogenetic protein 2)
- BMP4 (bone morphogenetic protein 4)
- BMPR2 (bone morphogenetic protein receptor type 2)
- BRCA1 (BRCA1 DNA repair associated)
- CAV1 (caveolin 1)
- CCL3 (C-C motif chemokine ligand 3)
- CCL5 (C-C motif chemokine ligand 5)
- CIB1 (calcium and integrin binding 1)
- CITED2 (Cbp/p300 interacting transactivator with ED-rich tail 2)
- CREBBP (CREB binding lysine acetyltransferase)
- CTNNB1 (catenin beta 1)
- DAB2IP (DAB2 interacting protein)
- DLL1 (delta like canonical Notch ligand 1)
- EGFR (epidermal growth factor receptor)
- EREG (epiregulin)
- ESR1 (estrogen receptor 1)
- FGFR2 (fibroblast growth factor receptor 2)
- FLCN (folliculin)
- GATA3 (GATA binding protein 3)
- GDNF (glial cell derived neurotrophic factor)
- GPER1 (G protein-coupled estrogen receptor 1)
- HES1 (hes family bHLH transcription factor 1)
- HES5 (hes family bHLH transcription factor 5)
- HIF1A (hypoxia inducible factor 1 subunit alpha)
- HMGA2 (high mobility group AT-hook 2)
- HMGB1 (high mobility group box 1)
- HRAS (HRas proto-oncogene, GTPase)
- IGF1 (insulin like growth factor 1)
- IL1B (interleukin 1 beta)
- IL6 (interleukin 6)
- INS (insulin)
- JAK2 (Janus kinase 2)
- JUN (Jun proto-oncogene, AP-1 transcription factor subunit)
- JUNB (JunB proto-oncogene, AP-1 transcription factor subunit)
- JUND (JunD proto-oncogene, AP-1 transcription factor subunit)
- KIT (KIT proto-oncogene, receptor tyrosine kinase)
- KLF4 (KLF transcription factor 4)
- LEF1 (lymphoid enhancer binding factor 1)
- LRRK2 (leucine rich repeat kinase 2)
- LYN (LYN proto-oncogene, Src family tyrosine kinase)
- MAPK3 (mitogen-activated protein kinase 3)
- MBD4 (methyl-CpG binding domain 4, DNA glycosylase)
- MEF2C (myocyte enhancer factor 2C)
- MYC (MYC proto-oncogene, bHLH transcription factor)
- NFKB1 (nuclear factor kappa B subunit 1)
- NKX2-5 (NK2 homeobox 5)
- NKX3-1 (NK3 homeobox 1)
- NOTCH1 (notch receptor 1)
- NPM1 (nucleophosmin 1)
- NUP62 (nucleoporin 62)
- PARK7 (Parkinsonism associated deglycase)
- PAX2 (paired box 2)
- PDGFB (platelet derived growth factor subunit B)
- PINK1 (PTEN induced kinase 1)
- POU4F2 (POU class 4 homeobox 2)
- PRKN (parkin RBR E3 ubiquitin protein ligase)
- PROX1 (prospero homeobox 1)
- PTEN (phosphatase and tensin homolog)
- PTK2 (protein tyrosine kinase 2)
- PTK2B (protein tyrosine kinase 2 beta)
- RAF1 (Raf-1 proto-oncogene, serine/threonine kinase)
- RELA (RELA proto-oncogene, NF-kB subunit)
- RPS27A (ribosomal protein S27a)
- RUNX3 (RUNX family transcription factor 3)
- SFRP1 (secreted frizzled related protein 1)
- SFRP2 (secreted frizzled related protein 2)
- SHH (sonic hedgehog signaling molecule)
- SIRT1 (sirtuin 1)
- SIRT2 (sirtuin 2)
- SMAD3 (SMAD family member 3)
- SMAD7 (SMAD family member 7)
- SMARCA2 (SWI/SNF related BAF chromatin remodeling complex subunit ATPase 2)
- SOX11 (SRY-box transcription factor 11)
- SOX4 (SRY-box transcription factor 4)
- SOX9 (SRY-box transcription factor 9)
- STAT3 (signal transducer and activator of transcription 3)
- TAF1 (TATA-box binding protein associated factor 1)
- TBX1 (T-box transcription factor 1)
- TFAP2A (transcription factor AP-2 alpha)
- TFAP2B (transcription factor AP-2 beta)
- TGFB1 (transforming growth factor beta 1)
- TGFB2 (transforming growth factor beta 2)
- TGFBR1 (transforming growth factor beta receptor 1)
- TNF (tumor necrosis factor)
- TP53 (tumor protein p53)
- TRAF6 (TNF receptor associated factor 6)
- UBA52 (ubiquitin A-52 residue ribosomal protein fusion product 1)
- UBB (ubiquitin B)
- UBC (ubiquitin C)
- VEGFA (vascular endothelial growth factor A)
- WNT5A (Wnt family member 5A)
- WT1 (WT1 transcription factor)
- XBP1 (X-box binding protein 1)
